regulation of NAD metabolic process (GO:1902688)
Homo sapiens, miEAA, GO Annotations indirect mature

microRNAs (10):
hsa-miR-100-5p, hsa-miR-484, hsa-miR-548g-3p, hsa-miR-548av-3p, hsa-miR-875-3p, hsa-miR-4261, hsa-miR-615-3p, hsa-miR-155-5p, hsa-miR-148b-3p, hsa-miR-181a-5p
